microRNA set: spot adherens junction (GO:0005914)
Species: Mus musculus
Database: miEAA, GO Annotations indirect mature

microRNAs (21):
- mmu-miR-204-5p
- mmu-miR-211-5p
- mmu-miR-216a-5p
- mmu-miR-216b-5p
- mmu-miR-33-5p
- mmu-miR-343
- mmu-miR-3473c
- mmu-miR-466d-5p
- mmu-miR-466h-5p
- mmu-miR-466i-5p
- mmu-miR-466j
- mmu-miR-466k
- mmu-miR-466l-5p
- mmu-miR-466m-5p
- mmu-miR-466n-5p
- mmu-miR-5123
- mmu-miR-592-5p
- mmu-miR-669b-5p
- mmu-miR-669m-5p
- mmu-miR-669n
- mmu-miR-706
